Organism: Homo sapiens
Source: Probes & Drugs

Targets (6):
- REP: biochemical pActivity 4.0
- SSTR3 (somatostatin receptor 3): agonist; biochemical pActivity 7.6
- SSTR4 (somatostatin receptor 4): biochemical pActivity 6.25
- SSTR2 (somatostatin receptor 2): agonist; biochemical pActivity 9.15
- SSTR1 (somatostatin receptor 1): biochemical pActivity 6.48
- SSTR5 (somatostatin receptor 5): agonist; biochemical pActivity 8.35

Compound: LANREOTIDE
